Gene list: glutathione derivative metabolic process
Species: Homo sapiens
Database: Harmonizome dataset GO Biological Process Annotations
Description: The chemical reactions and pathways involving glutathione derivative. (Gene Ontology, GO_1901685)
Link: http://amigo.geneontology.org/amigo/term/GO:1901685
Set type: biological process
Association: gene-biological process associations from curated gene annotations
Measurement: association by literature curation

Genes (25):
GSTA1, GSTO2, GSTT1, HPGDS, GGCT, GSTM5, GSTM3, GSTZ1, GSS, MGST2, GSTA4, GSTA2, CNDP2, GGT1, GSTM4, MGST3, OPLAH, GCLC, GSTM2, GSTA3, GCLM, GSTO1, GSTP1, GSTM1, MGST1
